Organism: Homo sapiens
Source: Enrichr library GlyGen Glycosylated Proteins 2022
Set type: proteins carrying a glycan
Resource: https://www.glygen.org/

Genes (9):
- LAMP2 (lysosome associated membrane protein 2)
- SSR1 (signal sequence receptor subunit 1)
- LAMP1 (lysosome associated membrane protein 1)
- KLK3 (kallikrein related peptidase 3)
- NCAN (neurocan)
- VTN (vitronectin)
- ITGAV (integrin subunit alpha V)
- CD47 (CD47 molecule)
- FN1 (fibronectin 1)

Gene list: G03574QJ
